Chryseobacterium proteolyticum: curated Gene Ontology annotations
Source: UniProt-GOA
Evidence codes: EXP inferred from experiment

protein-glutamine glutaminase activity (molecular function, GO:0050568)
- prgA (Protein-glutamine glutaminase): enables, EXP PMID:11231294

extracellular region (cellular component, GO:0005576)
- prgA: located in, EXP PMID:11231294
